Organism: Homo sapiens
Source: Harmonizome dataset PFOCR Pathway Figure Associations 2023
Set type: pathway

Genes (22):
ADORA2A, DBP, TRAF5, A2M, PTK2, DBI, CPT2, EIF4E2, ZFP36, AKR7A2, NDUFA13, GADD45B, RPS6, THBS1, SPARC, PRKAR2B, PECAM1, PPARD, JUNB, GADD45G, SLC37A4, LTBP2

Set: PMC2559887__F3
Ingenuity pathway analysis on NFKB related gene network (Pathway Figure Optical Character Recognition, )
Study: PMC2559887
Link: https://pfocr.wikipathways.org/figures/PMC2559887__F3.html
